Gene list: mouse embryonic stem cell 5
Species: Homo sapiens
Database: Enrichr library Enrichr Users Contributed Lists 2020
Set type: gene lists contributed by users
Resource: https://maayanlab.cloud/Enrichr

Genes (124):
- FSCN1 (fascin actin-bundling protein 1)
- ATP12A (ATPase H+/K+ transporting non-gastric alpha2 subunit)
- SPP1 (secreted phosphoprotein 1)
- STIP1 (stress induced phosphoprotein 1)
- DIDO1 (death inducer-obliterator 1)
- PLCXD1 (phosphatidylinositol specific phospholipase C X domain containing 1)
- ANKMY2 (ankyrin repeat and MYND domain containing 2)
- SENP3 (SUMO specific peptidase 3)
- ACOT7 (acyl-CoA thioesterase 7)
- ZSCAN10 (zinc finger and SCAN domain containing 10)
- SNURF (SNRPN upstream open reading frame)
- ARHGEF19 (Rho guanine nucleotide exchange factor 19)
- ZW10 (zw10 kinetochore protein)
- RBPMS2 (RNA binding protein, mRNA processing factor 2)
- UPP1 (uridine phosphorylase 1)
- UBA1 (ubiquitin like modifier activating enzyme 1)
- TCF3 (transcription factor 3)
- SPIC (Spi-C transcription factor)
- ENPP1 (ectonucleotide pyrophosphatase/phosphodiesterase 1)
- PIGL (phosphatidylinositol glycan anchor biosynthesis class L)
- BCAT1 (branched chain amino acid transaminase 1)
- ICAM1 (intercellular adhesion molecule 1)
- NACC1 (nucleus accumbens associated 1)
- POLE (DNA polymerase epsilon, catalytic subunit)
- SNRPA (small nuclear ribonucleoprotein polypeptide A)
- GNAI2 (G protein subunit alpha i2)
- PLA2G10 (phospholipase A2 group X)
- GIT2 (GIT ArfGAP 2)
- COIL (coilin)
- TCF15 (transcription factor 15)
- LSM3 (LSM3 homolog, U6 small nuclear RNA and mRNA degradation associated)
- NUDT4 (nudix hydrolase 4)
- TRIM28 (tripartite motif containing 28)
- MRPL13 (mitochondrial ribosomal protein L13)
- ING5 (inhibitor of growth family member 5)
- GDF3 (growth differentiation factor 3)
- NIF3L1 (NGG1 interacting factor 3 like 1)
- SF3A1 (splicing factor 3a subunit 1)
- PLEKHA4 (pleckstrin homology domain containing A4)
- PML (PML nuclear body scaffold)
- UTF1 (undifferentiated embryonic cell transcription factor 1)
- LSG1 (large 60S subunit nuclear export GTPase 1)
- CRIPTO3 (cripto, EGF-CFC family member 3)
- ISCA1 (iron-sulfur cluster assembly 1)
- SLC75A1 (solute carrier family 75 member 1)
- NUDT19 (nudix hydrolase 19)
- SLC1A1 (solute carrier family 1 member 1)
- AURKA (aurora kinase A)
- THADA (THADA armadillo repeat containing)
- LUZP1 (leucine zipper protein 1)
- CHERP (calcium homeostasis endoplasmic reticulum protein)
- ZMIZ2 (zinc finger MIZ-type containing 2)
- EIF2S2 (eukaryotic translation initiation factor 2 subunit beta)
- ULK1 (unc-51 like autophagy activating kinase 1)
- GCDH (glutaryl-CoA dehydrogenase)
- RPP25 (ribonuclease P/MRP subunit p25)
- FBXO15 (F-box protein 15)
- SYT9 (synaptotagmin 9)
- RFX2 (regulatory factor X2)
- CSRNP2 (cysteine and serine rich nuclear protein 2)
- MSC (musculin)
- THY1 (Thy-1 cell surface antigen)
- TUBA4A (tubulin alpha 4a)
- FKBP4 (FKBP prolyl isomerase 4)
- PIWIL2 (piwi like RNA-mediated gene silencing 2)
- UBAP2 (ubiquitin associated protein 2)
- SMPDL3B (sphingomyelin phosphodiesterase acid like 3B)
- CDC5L (cell division cycle 5 like)
- SMC1B (structural maintenance of chromosomes 1B)
- BANF1 (barrier to autointegration nuclear assembly factor 1)
- NR2C2AP (nuclear receptor 2C2 associated protein)
- NDUFV2 (NADH:ubiquinone oxidoreductase core subunit V2)
- APLP2 (amyloid beta precursor like protein 2)
- CHCHD10 (coiled-coil-helix-coiled-coil-helix domain containing 10)
- NQO1 (NAD(P)H quinone dehydrogenase 1)
- CCDC92 (coiled-coil domain containing 92)
- POLR1A (RNA polymerase I subunit A)
- KCNK5 (potassium two pore domain channel subfamily K member 5)
- RPS6 (ribosomal protein S6)
- PGAM5 (PGAM family member 5, mitochondrial serine/threonine protein phosphatase)
- NPTX2 (neuronal pentraxin 2)
- CHD4 (chromodomain helicase DNA binding protein 4)
- TRAP1 (TNF receptor associated protein 1)
- NUP210 (nucleoporin 210)
- LY6G6E (lymphocyte antigen 6 family member G6E (pseudogene))
- MCTS1 (MCTS1 re-initiation and release factor)
- S100A11 (S100 calcium binding protein A11)
- EIF4A1 (eukaryotic translation initiation factor 4A1)
- HAP1 (huntingtin associated protein 1)
- RUVBL2 (RuvB like AAA ATPase 2)
- PCBP1 (poly(rC) binding protein 1)
- EIF4EBP1 (eukaryotic translation initiation factor 4E binding protein 1)
- SART3 (spliceosome associated factor 3, U4/U6 recycling protein)
- SLC44A1 (solute carrier family 44 member 1)
- GRSF1 (G-rich RNA sequence binding factor 1)
- PPP1R8 (protein phosphatase 1 regulatory subunit 8)
- PMM1 (phosphomannomutase 1)
- DPPA3 (developmental pluripotency associated 3)
- MRPS24 (mitochondrial ribosomal protein S24)
- PLEKHM1 (pleckstrin homology and RUN domain containing M1)
- PRPS1 (phosphoribosyl pyrophosphate synthetase 1)
- ANXA11 (annexin A11)
- TMEM50B (transmembrane protein 50B)
- GINS4 (GINS complex subunit 4)
- CRIPTO (cripto, EGF-CFC family member)
- BTRC (beta-transducin repeat containing E3 ubiquitin protein ligase)
- TBX3 (T-box transcription factor 3)
- RAB11B (RAB11B, member RAS oncogene family)
- SMPDL3A (sphingomyelin phosphodiesterase acid like 3A)
- GEMIN4 (gem nuclear organelle associated protein 4)
- UBD (ubiquitin like modifier D)
- COPS6 (COP9 signalosome subunit 6)
- PSME3 (proteasome activator subunit 3)
- PEX3 (peroxisomal biogenesis factor 3)
- XRCC6 (X-ray repair cross complementing 6)
- CAPZB (capping actin protein of muscle Z-line subunit beta)
- PRPF8 (pre-mRNA processing factor 8)
- STK40 (serine/threonine kinase 40)
- FOLR1 (folate receptor alpha)
- PPP1R11 (protein phosphatase 1 regulatory inhibitor subunit 11)
- ANGPTL4 (angiopoietin like 4)
- SRM (spermidine synthase)
- SIRPA (signal regulatory protein alpha)
- PRMT3 (protein arginine methyltransferase 3)
